CDP-diacylglycerol-glycerol-3-phosphate 3-phosphatidyltransferase activity
Candidozyma auris, Gene Ontology annotations

Catalysis of the reaction: sn-glycerol 3-phosphate + CDP-diacylglycerol = 3-(3-sn-phosphatidyl)-sn-glycerol 1-phosphate + CMP + H+.

Identifier: GO:0008444
Parent terms: is a CDP-alcohol phosphatidyltransferase activity
Aspect: molecular function
Evidence codes: IEA electronic annotation

Genes annotated directly (1):
- B9J08_001267: enables, IEA
